Pathway: PID_BMP_PATHWAY
Species: Rattus norvegicus
Database: MSigDB C2, Enrichment Map gene sets
Note: members projected from human orthologs

Genes (36):
- Smad1 (SMAD family member 1)
- Nog (noggin)
- Smurf1 (SMAD specific E3 ubiquitin protein ligase 1)
- Bmp4 (bone morphogenetic protein 4)
- Bmp7 (bone morphogenetic protein 7)
- Chrd (chordin)
- Smad7 (SMAD family member 7)
- Smad9 (SMAD family member 9)
- Bambi (BMP and activin membrane-bound inhibitor)
- Bmpr1a (bone morphogenetic protein receptor type 1A)
- Gsk3b (glycogen synthase kinase 3 beta)
- Ppm1a (protein phosphatase, Mg2+/Mn2+ dependent, 1A)
- Zfyve16 (zinc finger FYVE-type containing 16)
- Ppp1ca (protein phosphatase 1 catalytic subunit alpha)
- Smad4 (SMAD family member 4)
- Nup214 (nucleoporin 214)
- Fst (follistatin)
- Smurf2 (SMAD specific E3 ubiquitin protein ligase 2)
- Map3k7 (mitogen activated protein kinase kinase kinase 7)
- Sostdc1 (sclerostin domain containing 1)
- Rgma (repulsive guidance molecule BMP co-receptor a)
- Ahsg (alpha-2-HS-glycoprotein)
- Grem1 (gremlin 1, DAN family BMP antagonist)
- Smad6 (SMAD family member 6)
- Chrdl1 (chordin-like 1)
- Xiap (X-linked inhibitor of apoptosis)
- Ctdspl (CTD small phosphatase like)
- Smad5 (SMAD family member 5)
- Tab2 (TGF-beta activated kinase 1/MAP3K7 binding protein 2)
- Bmp2 (bone morphogenetic protein 2)
- Ppp1r15a (protein phosphatase 1, regulatory subunit 15A)
- Bmpr2 (bone morphogenetic protein receptor type 2)
- Ctdsp1 (CTD small phosphatase 1)
- Bmp6 (bone morphogenetic protein 6)
- Mapk1 (mitogen activated protein kinase 1)
- Hjv (hemojuvelin BMP co-receptor)
